metal resistance: decreased (manganese(2+))
Saccharomyces cerevisiae S288C, Saccharomyces Genome Database phenotype annotations

Parent terms: is a metal resistance: decreased

Genes whose perturbation gives this phenotype (179):
- GLN3: null, systematic mutation set PMID:17314395; null, systematic mutation set PMID:22457822
- MSY1: null, systematic mutation set PMID:17314395
- RCY1 (Rcy1p): null, systematic mutation set PMID:17314395; null, systematic mutation set PMID:21212869
- DIA2 (DNA-binding SCF ubiquitin ligase subunit DIA2): null, systematic mutation set PMID:17314395; null, systematic mutation set PMID:22457822
- SNR51: null, classical genetics, measured during exponential growth PMID:18256246
- ARL1: null, systematic mutation set PMID:21212869; null, systematic mutation set PMID:22457822
- TLG2: null, systematic mutation set PMID:22457822
- SWC5: null, systematic mutation set PMID:22457822
- NEW1: null, systematic mutation set PMID:17314395
- SYO1: null, systematic mutation set PMID:21212869
- YKL169C: null, systematic mutation set PMID:21212869
- FET3: null, systematic mutation set PMID:21212869
- ADK1 (adenylate kinase ADK1): null, systematic mutation set PMID:17314395; null, systematic mutation set PMID:21212869
- GET1: null, systematic mutation set PMID:21212869
- HTL1: null, systematic mutation set PMID:22457822
- COG6: null, systematic mutation set PMID:21212869
- POP2: null, systematic mutation set PMID:17314395; null, systematic mutation set PMID:21212869; null, systematic mutation set PMID:22457822
- RGP1 (Rgp1p): null, systematic mutation set PMID:22457822
- SNF12: null, systematic mutation set PMID:21212869
- CDC50: null, systematic mutation set PMID:21212869
- SWI3: null, systematic mutation set PMID:21212869; null, systematic mutation set PMID:22457822
- VMA5: null, systematic mutation set PMID:17314395; null, systematic mutation set PMID:21212869
- ATG17: null, systematic mutation set PMID:22457822
- VMA21: null, systematic mutation set PMID:22457822
- ICE2: null, systematic mutation set PMID:21212869
- END3: null, systematic mutation set PMID:22457822
- YPT6: null, systematic mutation set PMID:22457822
- CCR4: null, systematic mutation set PMID:17314395
- YCK3: null, systematic mutation set PMID:17314395
- CYS4: null, systematic mutation set PMID:21212869
- PUN1: null, systematic mutation set PMID:22457822
- AFT1 (DNA-binding transcription factor AFT1): null, systematic mutation set PMID:21212869
- LYS5: null, systematic mutation set PMID:22457822
- VPS54: null, systematic mutation set PMID:17314395; null, systematic mutation set PMID:22457822
- ATP12: null, systematic mutation set PMID:22457822
- TEF4: null, systematic mutation set PMID:21212869; null, systematic mutation set PMID:22457822
- XRN1: null, systematic mutation set PMID:17314395
- RIC1: null, systematic mutation set PMID:22457822
- VPS51: null, systematic mutation set PMID:22457822
- VMA22: null, systematic mutation set PMID:17314395
- YDR271C: null, systematic mutation set PMID:21212869
- YDR269C: null, systematic mutation set PMID:21212869
- EDE1: null, systematic mutation set PMID:17314395
- NHX1: null, systematic mutation set PMID:21212869
- VPS52: null, systematic mutation set PMID:21212869; null, systematic mutation set PMID:22457822
- VMA2: null, systematic mutation set PMID:17314395; null, systematic mutation set PMID:21212869
- VPS53: null, systematic mutation set PMID:21212869; null, systematic mutation set PMID:22457822
- DBF2: null, systematic mutation set PMID:17314395
- MNR2: null, classical genetics PMID:19720860; null, systematic mutation set PMID:22457822
- UME6: null, systematic mutation set PMID:22457822
- APT1: null, systematic mutation set PMID:22457822
- SHP1: null, systematic mutation set PMID:17314395
- PMR1 (Ca(2+)/Mn(2+)-transporting P-type ATPase PMR1): null, systematic mutation set PMID:17314395
- YPK9 (putative acid anhydride hydrolase): null, classical genetics PMID:19182805; null, classical genetics, reduction in growth rate, but not yield of biomass, relative to wt; similar results in both BY4742 a PMID:32954262
- VPH2: null, systematic mutation set PMID:17314395
- VPS63: null, systematic mutation set PMID:22457822
- PHO85: null, systematic mutation set PMID:17314395; null, systematic mutation set PMID:21212869
- CHC1: null, systematic mutation set PMID:17314395
- NST1: null, systematic mutation set PMID:17314395
- VMA10: null, systematic mutation set PMID:21212869
- NPL3: null, systematic mutation set PMID:17314395; null, systematic mutation set PMID:22457822
- QRI5: null, systematic mutation set PMID:17314395
- MAP1: null, systematic mutation set PMID:21212869
- TIF3: null, systematic mutation set PMID:17314395
- RIB4: null, systematic mutation set PMID:21212869
- SPT20: null, systematic mutation set PMID:21212869
- MNC1 (Mnc1p): null, classical genetics, manganese(II) sulfate tetrahydrate (2mM), decrease in cell number with increased cell lysis PMID:37239347
- VMA16: null, systematic mutation set PMID:21212869
- HUR1: null, systematic mutation set PMID:17314395; null, systematic mutation set PMID:21212869
- PET494: null, systematic mutation set PMID:17314395
- ZUO1: null, systematic mutation set PMID:17314395
- YOR331C: null, systematic mutation set PMID:21212869
- COG5: null, systematic mutation set PMID:17314395
- NNF2: null, systematic mutation set PMID:22457822
- APM1: null, systematic mutation set PMID:22457822
- RPL31A: null, systematic mutation set PMID:17314395; null, systematic mutation set PMID:22457822
- RPL14A: null, systematic mutation set PMID:21212869
- CPP3: null, classical genetics, manganese(II) sulfate tetrahydrate (2mM), decrease in cell number with increased cell lysis PMID:37239347
- RNR1: null, systematic mutation set PMID:17314395; null, systematic mutation set PMID:21212869
- GCN5: null, systematic mutation set PMID:17314395
- RAV2: null, systematic mutation set PMID:21212869
- PPQ1: null, systematic mutation set PMID:21212869; null, systematic mutation set PMID:22457822
- MED1 (Med1p): null, systematic mutation set PMID:17314395
- YCL007C: null, systematic mutation set PMID:21212869
- GOS1: null, systematic mutation set PMID:22457822
- VPS72: null, systematic mutation set PMID:22457822
- HPM1 (protein-histidine N-methyltransferase): null, systematic mutation set PMID:17314395
- PAF1: null, systematic mutation set PMID:17314395
- GLY1: null, systematic mutation set PMID:17314395
- VMA13: null, systematic mutation set PMID:17314395; null, systematic mutation set PMID:21212869
- RPB4: null, systematic mutation set PMID:17314395
- MDM10: null, systematic mutation set PMID:21212869
- ISA2: null, systematic mutation set PMID:17314395
- BEM1: null, systematic mutation set PMID:21212869
- EAP1: null, systematic mutation set PMID:17314395
- SSQ1: null, systematic mutation set PMID:17314395
- SPT7: null, systematic mutation set PMID:17314395; null, systematic mutation set PMID:21212869
- HIT1: null, systematic mutation set PMID:22457822
- SWA2: null, systematic mutation set PMID:22457822
- VMA7 (H(+)-transporting V1 sector ATPase subunit F): null, systematic mutation set PMID:17314395; null, systematic mutation set PMID:21212869
- VPS24: null, systematic mutation set PMID:17314395
- ARC1: null, systematic mutation set PMID:17314395
- HFI1: null, systematic mutation set PMID:17314395
- MAC1: null, systematic mutation set PMID:21212869
- SWR1: null, systematic mutation set PMID:22457822
- MOG1 (Ran GTPase-binding protein MOG1): null, systematic mutation set PMID:22457822
- SET3: null, systematic mutation set PMID:17314395
- PKR1: null, systematic mutation set PMID:17314395; null, systematic mutation set PMID:21212869; null, systematic mutation set PMID:22457822
- VMA3: null, systematic mutation set PMID:21212869
- DOA1: null, systematic mutation set PMID:22457822
- TPD3: null, systematic mutation set PMID:21212869
- FRE1: null, systematic mutation set PMID:21212869
- VPS45: null, systematic mutation set PMID:17314395
- FTR1: null, systematic mutation set PMID:21212869
- RPB9: null, systematic mutation set PMID:22457822
- CIK1: null, systematic mutation set PMID:22457822
- VPS71: null, systematic mutation set PMID:22457822
- RVS161: null, systematic mutation set PMID:22457822
- SPT3: null, systematic mutation set PMID:17314395
- VPS65: null, systematic mutation set PMID:17314395
- BUD31: null, systematic mutation set PMID:17314395
- IRS4: null, systematic mutation set PMID:21212869; null, systematic mutation set PMID:22457822
- PHO80: null, classical genetics PMID:20429018; null, classical genetics, manganese sulfate (10mM), reduced growth in the presence of manganese ions PMID:37574219
- YAF9 (YEATS domain-containing protein YAF9): null, systematic mutation set PMID:22457822
- YGL042C: null, systematic mutation set PMID:21212869
- VPS61: null, systematic mutation set PMID:22457822
- PCP1: null, systematic mutation set PMID:21212869
- ARP6: null, systematic mutation set PMID:22457822
- CNB1: null, systematic mutation set PMID:17314395; null, systematic mutation set PMID:22457822
- EST2: null, systematic mutation set PMID:17314395
- APQ12: null, systematic mutation set PMID:21212869; null, systematic mutation set PMID:22457822
- BRO1: null, systematic mutation set PMID:22457822
- LPP1: null, systematic mutation set PMID:17314395; null, systematic mutation set PMID:22457822
- CLC1: null, systematic mutation set PMID:22457822
- RAD27: null, systematic mutation set PMID:17314395
- YOL162W: null, systematic mutation set PMID:21212869
- SNF6: null, systematic mutation set PMID:17314395; null, systematic mutation set PMID:22457822
- MDM12: null, systematic mutation set PMID:17314395
- SWC3: null, systematic mutation set PMID:22457822
- ARF1: null, systematic mutation set PMID:17314395
- YJL175W: null, systematic mutation set PMID:17314395
- YDR203W: null, systematic mutation set PMID:21212869
- CRZ1: null, systematic mutation set PMID:22457822
- GON7: null, systematic mutation set PMID:22457822
- YNR005C: null, systematic mutation set PMID:17314395
- YKL118W: null, systematic mutation set PMID:17314395; null, systematic mutation set PMID:21212869
- CCC2: null, systematic mutation set PMID:21212869
- SYS1: null, systematic mutation set PMID:22457822
- GCS1: null, systematic mutation set PMID:17314395; null, systematic mutation set PMID:22457822
- YNR042W: null, systematic mutation set PMID:17314395
- RPP1A: null, systematic mutation set PMID:17314395; null, systematic mutation set PMID:22457822
- VMA1: null, systematic mutation set PMID:21212869
- MRPL49: null, systematic mutation set PMID:21212869
- YMR031W-A: null, systematic mutation set PMID:22457822
- BUD30: null, systematic mutation set PMID:22457822
- ACF4: null, systematic mutation set PMID:17314395
- YGL218W: null, systematic mutation set PMID:17314395; null, systematic mutation set PMID:21212869
- GEF1: null, systematic mutation set PMID:21212869
- STE3: null, systematic mutation set PMID:17314395
- SNF5 (Snf5p): null, systematic mutation set PMID:17314395
- SAC1: null, systematic mutation set PMID:17314395; null, systematic mutation set PMID:21212869
- YGL081W: null, systematic mutation set PMID:21212869
- HTZ1: null, systematic mutation set PMID:22457822
- VPS64: null, systematic mutation set PMID:22457822
- YLR402W: null, systematic mutation set PMID:22457822
- VMA11: null, systematic mutation set PMID:21212869
- VPS1: null, systematic mutation set PMID:22457822
- RAV1: null, systematic mutation set PMID:21212869; null, systematic mutation set PMID:22457822
- DIA4: null, systematic mutation set PMID:17314395
- VMA8: null, systematic mutation set PMID:21212869
- VPS27: null, systematic mutation set PMID:17314395
- EAF7: null, systematic mutation set PMID:17314395
- TRK1: null, systematic mutation set PMID:17314395
- SEC22: null, systematic mutation set PMID:22457822
- LOC1: null, systematic mutation set PMID:17314395
- PDR18: null, classical genetics PMID:21831043
- MCH5: null, systematic mutation set PMID:21212869
- VPS16: null, systematic mutation set PMID:21212869
- SWI6: null, systematic mutation set PMID:17314395
